Organism: Homo sapiens
Source: Harmonizome dataset GTEx Tissue-Specific Aging Signatures
Set type: tissue sample
Association: gene-tissue sample associations by differential expression of gene across tissue samples
Measurement: gene expression by RNA-seq

Increased expression (250):
ARF6, HSPA5, RGS9, PLIN2, DDIT4, EZR, HNRNPL, ABI3, PRDM1, RUNX3, RRN3P2, JUN, PI4K2A, PDIA3, MHENCR, MYO1G, SLC3A2, CCL4, IL18BP, CYTIP, UBAP2L, GZF1, TSEN54, CHST12, TVP23C,
RALGDS, DDX24, TRAPPC10, GON4L, JAKMIP1, EMD, PDE4A, RTEL1, SRSF4, TMEM109, PRPF3, IL12RB1, FKBP11, EXT2, NPC1, SNORD10, F2R, LOC102724428, RNF126, CALR, DTHD1, JOSD1, PIEZO1, NUB1, PPP2R5CP,
DNAJB1, CREM, PML, USP36, FLNA, H2BC9, GTPBP1, ATP1B3, TMEM214, DCAF5, MAN2C1, ARHGDIA, KANSL3, ARL4C, IL2RB, TGFBR3, CDKN1A, PORCN, HSPA1B, BHLHE40, DDX27, RMC1, SH2D2A, SLC38A5, HNRNPA3,
SRRT, ZNF331, TIGIT, DLG5, SRSF3, DIS3L2, UCKL1, PTPN7, DUSP2, SLC2A8, KLHDC4, CCDC88C, ATF3, TBX21, ATAD3B, MYBL1, CARMIL3, TXNDC11, EPB41L4A, NTMT1, JAG2, NR4A2, DELE1, HBEGF, SLC41A1,
GATAD2B, LINC02731, MADD, HEXA, DPP9, HDAC6, SETBP1, PHF8, IRGQ, LAX1, RANGAP1, NR4A1, OSBPL7, CDK5RAP1, BAZ2A, CARD11, CXCL8, ABHD15, IGFBP3, SSBP3, NSMF, SLC20A1, ATXN2L, PPDPF, LTBP4,
SFSWAP, SUPT6H, SUPT5H, AVPI1, HILPDA, CLSTN1, STIP1, MAPK7, H2BC26, APOC1, SRSF2, SPON2, PEX14, FBXW4P1, MRPL10, CIZ1, TSPYL2, GK5, MALAT1, CCL5, CDK16, HUS1, PAK6, YARS1, CCSER2,
EIF4A3, SNORA70, CACNB1, ZBTB20, PATL1, HMGXB3, NFATC2, CSNK1E, SUMF2, PLEKHF1, MRPL55, HSPH1, JUND, LINC-PINT, SF1, CCDC85C, FOSB, AUTS2, DLG3, PIK3R1, PPP1R15A, DIAPH1, PPP3CC, D2HGDH, MTA2,
ZBTB4, H1-4, ITPRIPL1, NUDC, MVD, CSRNP1, SF3A1, SAP130, PLOD3, TESK1, EML4, SERPINH1, TICAM1, SF3A2, DUSP10, PIP4K2A, DDX39A, FTSJ1, PLXNA3, HNRNPUL1, CCDC136, EIF4A1, RPN2, CASZ1, PRR29,
ABHD12, DIP2A, PER1, RRBP1, BFAR, SP140L, MAD1L1, PI4KA, CEP78, NCR3, PTDSS1, CD81, SIN3A, CTC1, DNAJA4, NGFR, DHCR7, TMCO4, CNTROB, MTMR8, MAP4K1, GBF1, CCDC9, HSF1, MAFF,
CCL3, H2BC20P, RHOB, FPGS, NOCT, TBCD, RLF, ICAM2, HLA-DPB1, YBX1, ABCC10, COLGALT2, ADGRG5, GPS1, NEAT1, LUC7L, EBP, GTF3C1, VEGFA, DDX19B, CDK11B, DDIT3, MEF2D, PTPN4, AJM1

Decreased expression (250):
ZSWIM1, LYSMD1, ZNF425, KIAA1614, PDCD6, TEX22, MED31, ZBTB3, ZNF671, IKBIP, TCFL5, ZNF606, CLN5, CAPN10-DT, DRAM1, CYB561D1, ORAI3, GET1, BCDIN3D, DICER1-AS1, SMUG1, TMEM60, ZSWIM3, COA5, PIGV,
LXN, FAM43A, ZNF576, PGM2, HINT3, NSL1, MSS51, MKKS, MED18, IFT70B, BKGD, BRF2, MBD4, GAB1, NMNAT1, ZNF768, ZNF174, SNX11, CUL3, MIA, ZNF701, RNF170, GSK3B, ZNF486, RAB11A,
TUSC2, CALCRL, ZNF20, PSKH1, PEX11B, TCEANC2, UNC119B, NHLH1, UNC50, TBCC, TMEM169, IDH1, CRIPT, ZNF691, CFAP251, BTBD10, TSSK6, INTS8, ZKSCAN4, ZNF106, ZNF780A, ZNF2, ST3GAL6, STAM2, HEXIM2,
C11orf71, DNAL4, ACOT13, RAMAC, IRAG2, ATP6V1E2, SMG8, RAB10, MAD2L1BP, SAP30L, SPMIP8, LOC105370941, HIF1AN, LINC01547, NLRX1, SEPHS2, ZNF776, SLC35A5, FAM168A, NDUFB6, KCTD2, DNAJC3-DT, NECAB1, ZNF763, ZNF222,
LPGAT1, TRIM34, MOCS3, TMEM216, TXNL4B, ASB7, SLC35E3, NDUFAF1, KBTBD7, ZNF613, ELMOD2, TMEM101, COPS5, DUSP22, RBBP5, RFTN2, BBS10, PRR14L, TOR4A, ASB1, ZNF436-AS1, SLC39A9, NDUFC2, STK35, RTL10,
KLHDC10, CAPZA2, SDCBP2-AS1, SPPL2A, DNAJC27-AS1, MED9, CUL4B, ING4, YKT6, JKAMP, ASTE1, LINC01963, TTC9C, LRRC51, LINC01003, KRCC1, GVQW3, CCDC121, TM9SF2, C2orf68, PIGBOS1, ATXN3, NPEPPS, TMEM70, C15orf40,
IRF2BPL, PLPP6, GCNA, FAM114A1, DOK4, ZDHHC12, VPS4B, ZNF7, SPOP, GLIS2, PAPLN, CDC123, OXLD1, NMI, PPCS, C1GALT1C1, ZNF264, YIPF4, MOB1A, SNX6, ORC4, SYF2, MPZL1, TMEM250, USP10,
NAT1, SLC61A1, ST3GAL2, RER1, HSBP1, TMEM165, GTF2B, ISY1, JRK, TRIM56, DPH3, MPLKIP, ATP6V1A, ZNF814, LAMTOR3, FAM32A, SLC39A1, PIGX, TOR1AIP1, ZNF564, PSMB8, PISD, ZNF429, HPS6, NKAP,
CCR7, UBA3, TFAP2E-AS1, TTC32, MTFMT, KRABD2, BCL10, C6orf62, TTC1, C14orf119, CRNKL1, ZNF33A, GGPS1, KLHL12, ZNF547, TMOD4, MMADHC, KIN, MCMBP, ZNF69, WBP1L, SSC4D, ISCA2, SPATA2, C12orf60,
CCDC62, UBLCP1, AIM2, TATDN3, H6PD, MDP1, ARHGAP19, CUTC, B3GALT6, SBNO1, TMEM129, TMED8, ZNF740, PPM1D, TRCR1, PIP4K2B, SNX2, TLR10, METTL25, LLPH, KLF13, ABITRAM, ZNF646, EIF4E2, SPATA1

Set: GTEx Blood 20-29 vs 60-69
aging signature described by "GTEx [Tissue] [Background Age] vs [Sample Age]" (Genotype Tissue Expression)
